Phenotype: chemical compound accumulation: increased (chitin)
Species: Nakaseomyces glabratus CBS 138
Database: Candida Genome Database phenotype annotations
Parent terms: is a chemical compound accumulation: increased

Genes whose perturbation gives this phenotype (2):
- KRE9 (Kre9p): null, haploid, classical genetics, glucose as carbon source PMID:9748432
- SLT2 (mitogen-activated serine/threonine-protein kinase SLT2): null, haploid, classical genetics, upon treatment with caspofungin PMID:18086838
